GOBP_NEGATIVE_REGULATION_OF_ERBB_SIGNALING_PATHWAY
Homo sapiens, MSigDB 2026.2.Hs, GO biological process

negative regulation of ERBB signaling pathway

Exact source: GO:1901185

Members (37):
ACP4, CBL, CBLB, CBLC, CHMP6, DAB2IP, DUSP3, EGFR, ERRFI1, GPRC5A, ITGA1, LGMN, MIR133A1, MVP, NPPA, NUP62, PTPN12, PTPN18, PTPN2, PTPN3, PTPRJ, RAB7A, RNF115, RNF126, SH3GL2,
SNX5, SNX6, SOCS4, SOCS5, SPRY1, SPRY2, SPRY3, SPRY4, TSG101, VPS25, ZFYVE28, ZGPAT
